Organism: Candida albicans SC5314
Source: Gene Ontology annotations
Aspect: biological process
Evidence codes: IEA electronic annotation

Genes annotated directly (2):
- RHO1 (Rho family GTPase): acts upstream of or within, IEA
- ROM2 (Rho family guanine nucleotide exchange factor): acts upstream of or within, IEA

GO term: positive regulation of regulation of ascospore wall (1->3)-beta-D-glucan biosynthetic process
Any process that activates or increases the frequency, rate or extent of ascospore wall (1->3)-beta-D-glucan biosynthetic process.
Identifier: GO:0140748
Parent terms: is a regulation of ascospore wall (1->3)-beta-D-glucan biosynthetic process; is a positive regulation of (1->3)-beta-D-glucan biosynthetic process; is a positive regulation of cell cycle process; is a positive regulation of reproductive process
Regulates: positively regulates ascospore wall (1->3)-beta-D-glucan biosynthetic process
